Organism: Xenopus tropicalis
Source: Gene Ontology annotations
Aspect: molecular function
Evidence codes: IEA electronic annotation

Genes annotated directly (1):
- glyctk: enables, IEA

GO term: glycerate kinase activity
Catalysis of the reaction: D-glycerate + ATP = 3-phospho-D-glycerate + ADP + 2 H+.
Identifier: GO:0008887
Parent terms: is a kinase activity; is a phosphotransferase activity, alcohol group as acceptor
